regulation of caveolin-mediated endocytosis
Rattus norvegicus, Gene Ontology annotations

Any process that modulates the frequency, rate or extent of caveolin-mediated endocytosis.

Identifier: GO:2001286
Synonyms: regulation of caveolae-dependent endocytosis; regulation of caveolae-mediated endocytosis; regulation of caveolin-dependent endocytosis
Parent terms: is a regulation of endocytosis; is a regulation of vesicle-mediated transport
Regulates: regulates caveolin-mediated endocytosis
Child terms with annotated genes: negative regulation of caveolin-mediated endocytosis (2); positive regulation of caveolin-mediated endocytosis (3)
Aspect: biological process
Evidence codes: ISO sequence orthology

Genes annotated directly (1):
- Src (SRC proto-oncogene, non-receptor tyrosine kinase): involved in, ISO

Further genes annotated to more specific terms (5):
Unc119, Cav3, Itsn1, Prom2, Cln3
